# enzyme regulator activity

Organism: Mus musculus
Source: Gene Ontology annotations
Aspect: molecular function
Further genes annotated only to more specific terms: 1413
Evidence codes: IBA biological aspect of ancestor; IC inferred by curator; IDA direct assay; IEA electronic annotation; ISO sequence orthology; ISS sequence or structural similarity

A molecular function regulator that modulates a catalytic activity.

Genes annotated directly (10):
- Rab3gap2 (RAB3 GTPase activating protein subunit 2): contributes to, IBA | enables, ISS; ISO
- Mat2b (methionine adenosyltransferase 2 non-catalytic beta subunit methionine): enables, ISS; IBA; IEA; ISO
- Thada (thyroid adenoma associated): enables, IBA; IEA; ISO
- Septin2 (septin 2): enables, IDA (has input Slc1a3) PMID:14723703
- Prpsap1 (phosphoribosyl pyrophosphate synthetase-associated protein 1): enables, IBA; ISO
- Wdr6 (WD repeat domain 6): enables, ISS; IEA; ISO
- Ahcyl1 (S-adenosylhomocysteine hydrolase-like 1): enables, IDA (has input Papola) PMID:19224921
- Dpm2 (dolichyl-phosphate mannosyltransferase subunit 2, regulatory): enables, IEA; IBA; ISO
- Fip1l1 (factor interacting with PAPOLA and CPSF1): enables, IC (has input Papola) PMID:19224921
- Mtmr9 (myotubularin related protein 9): enables, IDA PMID:12890864; IEA

Genes annotated directly: enables, IBA (8):
- Actr5 (ARP5 actin-related protein 5)
- Calm4 (calmodulin 4)
- Calml4 (calmodulin-like 4)
- Cox6a1 (cytochrome c oxidase subunit 6A1)
- Cox6a2 (cytochrome c oxidase subunit 6A2)
- Efcab11 (EF-hand calcium binding domain 11)
- Prpsap2 (phosphoribosyl pyrophosphate synthetase-associated protein 2)
- Scg5 (secretogranin V)

Genes annotated directly: enables, IEA (5):
Psmd1, Psmd2, Psmd3, Rgn, Sln

Genes annotated directly: enables, ISO (4):
- Brcc3 (BRCA1/BRCA2-containing complex, subunit 3)
- Sirt6 (sirtuin 6)
- Gnaq (guanine nucleotide binding protein, alpha q polypeptide)
- Gna11 (guanine nucleotide binding protein, alpha 11)

Identifier: GO:0030234
Synonyms: catalytic regulator activity; enzyme modulator
Parent terms: is a molecular function regulator activity
Child terms with annotated genes: enzyme inhibitor activity (496); enzyme activator activity (626); cyclase regulator activity (18); kinase regulator activity (311); phosphatase regulator activity (117); nitric-oxide synthase regulator activity (11); histone deacetylase regulator activity (8); histone acetyltransferase regulator activity (3); ornithine decarboxylase regulator activity (6); cysteine-type endopeptidase regulator activity involved in apoptotic process (39); methionine adenosyltransferase regulator activity (1); ligase regulator activity (4); ubiquitin-protein transferase regulator activity (40); GTP cyclohydrolase I regulator activity (1); nucleoside-triphosphatase regulator activity (452); peptidase regulator activity (281); methyltransferase regulator activity (4)
